Organism: Caenorhabditis elegans
Source: WormEnrichr library GO Biological Process GeneRIF Predicted zscore
Set type: genes predicted for the term from their co-expression with genes already linked to it

Genes (200):
aap-1, aars-1, ani-2, ani-3, atl-1, B0250.7, B0432.8, B0491.6, B0511.12, bath-12, bath-19, bath-7, bltp-2, bpl-1, C03E10.3, C06A5.8, C09D4.4, C13B4.1, C16A11.2, C16A11.3, C16A11.4, C16A11.5, C18H2.2, C27F2.7, C30G12.6,
C32D5.10, C47G2.4, C50F2.2, catp-6, cdk-11.1, cec-10, ceh-92, chl-1, chs-1, clk-2, cogc-2, cogc-6, cyk-3, D1044.6, D1069.3, dbn-1, dcaf-1, dgk-4, dgtr-1, dnj-28, dog-1, duo-1, duo-3, dyf-3, efr-3,
ekl-6, eri-3, F09E5.10, F10G7.9, F23H11.2, F25G6.9, F26F2.7, F26G1.1, F33G12.3, F33H2.2, F45F2.10, F52C6.3, F54A3.6, F54D5.2, F54D5.9, fan-1, fbf-1, fbxa-197, fbxa-198, fbxc-45, fem-1, fubl-1, gex-3, gldi-6, glh-2,
glp-1, gly-10, golg-2, gtf-2H4, hda-6, heri-1, him-1, him-19, him-6, hipr-1, htp-3, hum-1, hum-2, ife-5, ikke-1, ints-11, ints-2, jmjd-4, K05C4.4, K06B9.4, K10C3.5, K11H3.4, K12D12.5, kca-1, klp-19,
lars-1, let-716, letm-1, lrg-1, lst-6, M01B12.4, M01F1.8, M04F3.5, mel-28, memi-1, met-2, micu-1, mre-11, msh-5, msh-6, mtm-1, mtm-6, mut-7, natc-1, nefr-1, nfx-1, nkcc-1, nos-1, npp-12, npp-14,
npp-16, npp-6, npp-9, ocrl-1, orc-1, pde-12, phka-1, phkb-1, picd-1, pid-5, pms-2, polq-1, psme-4, puf-8, R05D3.12, R06C7.2, R10H10.7, R119.1, rad-54.L, rde-1, rev-3, rin-1, rmh-1, rpap-2, rrf-3,
rsa-2, rtel-1, sac-2, sep-1, sin-3, smc-4, smc-6, smg-8, such-1, T14B4.1, T21B10.3, tbc-9, tbce-1, top-3A, top-3B, tra-2, trm-1, ttc-17, uba-1, ubr-4, uvs-1, viln-1, vps-16, vps-18, vps-35,
vps-51, vps-54, vps-8, wrn-1, xpb-1, xrep-4, Y111B2A.21, Y37H2A.18, Y50D4A.4, Y53C10A.1, Y54E10A.11, Y54E2A.8, Y54G11A.3, Y55F3AM.9, Y57A10A.4, Y65B4BL.3, Y66D12A.10, zhp-4, zim-3, ZK1236.1, ZK637.6, ZK688.5, ZK809.5, znf-236, zyg-9

Gene list: regulation of multicellular organism growth (GO:0040014)
